Organism: Homo sapiens
Source: Gene Ontology annotations
Aspect: biological process
Evidence codes: IDA direct assay; IEA electronic annotation; ISS sequence or structural similarity

Genes annotated directly (3):
- AIF1 (allograft inflammatory factor 1): involved in, ISS; IEA
- USH1C (USH1 protein network component harmonin): involved in, ISS
- FSCN1 (fascin actin-bundling protein 1): involved in, IDA PMID:21685497

Further genes annotated to more specific terms (6):
- SPIRE2 (spire type actin nucleation factor 2)
- ESPN (espin)
- FMN1 (formin 1)
- SPIRE1 (spire type actin nucleation factor 1)
- FMN2 (formin 2)
- WASL (WASP like actin nucleation promoting factor)

GO term: parallel actin filament bundle assembly
Assembly of actin filament bundles in which the filaments are tightly packed (approximately 10-20 nm apart) and oriented with the same polarity.
Identifier: GO:0030046
Parent terms: is a actin filament bundle assembly
Child terms with annotated genes: microvillar actin bundle assembly (1); formin-nucleated actin cable assembly (5)
